# pyrimidine nucleotide-sugar transmembrane transporter activity

Organism: Xenopus laevis
Source: Gene Ontology annotations
Aspect: molecular function
Evidence codes: IEA electronic annotation; ISS sequence or structural similarity

Enables the transfer of a pyrimidine nucleotide-sugar from one side of a membrane to the other. Pyrimidine nucleotide-sugars are pyrimidine nucleotides in glycosidic linkage with a monosaccharide or monosaccharide derivative.

Genes annotated directly (1):
- slc35a5.S (solute carrier family 35 member A5 S homeolog): enables, IEA; ISS

Genes annotated directly: enables, IEA (9):
- slc35a1.L (solute carrier family 35 (CMP-sialic acid transporter), member A1 L homeolog)
- slc35a1.S (solute carrier family 35 (CMP-sialic acid transporter), member A1 S homeolog)
- slc35a2.L (solute carrier family 35 member A2 L homeolog)
- slc35a2.S (solute carrier family 35 member A2 S homeolog)
- slc35a3.2.L (solute carrier family 35 (UDP-N-acetylglucosamine (UDP-GlcNAc) transporter), member A3, gene 2 L homeolog)
- slc35a3.2.S (solute carrier family 35 (UDP-N-acetylglucosamine (UDP-GlcNAc) transporter), member A3, gene 2 S homeolog)
- slc35a3.L (solute carrier family 35 (UDP-N-acetylglucosamine (UDP-GlcNAc) transporter), member A3, gene 1 L homeolog)
- slc35a4.S (solute carrier family 35 member A4 S homeolog)
- slc35a5.L (solute carrier family 35 member A5 L homeolog)

Further genes annotated to more specific terms (1):
- slc35d4.L (solute carrier family 35 member D4 L homeolog)

Identifier: GO:0015165
Parent terms: is a nucleotide-sugar transmembrane transporter activity
Child terms with annotated genes: UDP-N-acetylglucosamine transmembrane transporter activity (1)
